Organism: Rattus norvegicus
Source: miEAA, GO Annotations indirect mature

microRNAs (3):
- rno-miR-27a-5p
- rno-miR-27b-3p
- rno-miR-27a-3p

microRNA set: LBD domain binding (GO:0050693)
